Organism: Dictyostelium discoideum
Source: Gene Ontology annotations
Aspect: molecular function
Evidence codes: IBA biological aspect of ancestor

Genes annotated directly (3):
- DDB_G0275169 (hypothetical protein): enables, IBA
- potA: enables, IBA
- kcnma1: enables, IBA

Further genes annotated to more specific terms (1):
- DDB_G0269864 (hypothetical protein)

GO term: potassium channel activity
Enables the energy-independent facilitated diffusion of a potassium ion through a transmembrane aqueous pore or channel.
Identifier: GO:0005267
Parent terms: is a monoatomic cation channel activity; is a potassium ion transmembrane transporter activity
Child terms with annotated genes: voltage-gated potassium channel activity (1); calcium-activated potassium channel activity (2)
